Organism: Homo sapiens
Source: Harmonizome dataset HMDB Metabolites of Enzymes
Set type: metabolite
Association: protein-metabolite associations by manual literature curation
Measurement: association by literature curation

Genes (77):
- ATP8A1 (ATPase phospholipid transporting 8A1)
- ATP8B1 (ATPase phospholipid transporting 8B1)
- ATP11B (ATPase phospholipid transporting 11B (putative))
- SGMS1 (sphingomyelin synthase 1)
- PLA2G4E (phospholipase A2 group IVE)
- PLA2G4B (phospholipase A2 group IVB)
- PLA2G1B (phospholipase A2 group IB)
- PITPNB (phosphatidylinositol transfer protein beta)
- ATP10A (ATPase phospholipid transporting 10A (putative))
- PEMT (phosphatidylethanolamine N-methyltransferase)
- PLA2G12B (phospholipase A2 group XIIB)
- PLSCR5 (phospholipid scramblase family member 5)
- ATP8B4 (ATPase phospholipid transporting 8B4 (putative))
- PLA2G2A (phospholipase A2 group IIA)
- CEPT1 (choline/ethanolamine phosphotransferase 1)
- APOA5 (apolipoprotein A5)
- PLB1 (phospholipase B1)
- ATP8B2 (ATPase phospholipid transporting 8B2)
- PCTP (phosphatidylcholine transfer protein)
- LCAT (lecithin-cholesterol acyltransferase)
- ATP8A2 (ATPase phospholipid transporting 8A2)
- PLA2G12A (phospholipase A2 group XIIA)
- PCYT1B (phosphate cytidylyltransferase 1B, choline)
- PLA2G2F (phospholipase A2 group IIF)
- BDH1 (3-hydroxybutyrate dehydrogenase 1)
- LYPLA2 (lysophospholipase 2)
- LYPLA1 (lysophospholipase 1)
- CLC (Charcot-Leyden crystal galectin)
- ATP10D (ATPase phospholipid transporting 10D (putative))
- PLA2G3 (phospholipase A2 group III)
- PLA2G4A (phospholipase A2 group IVA)
- PITPNM1 (phosphatidylinositol transfer protein membrane associated 1)
- ATP11C (ATPase phospholipid transporting 11C (ATP11C blood group))
- PLCD3 (phospholipase C delta 3)
- CHPT1 (choline phosphotransferase 1)
- PLSCR1 (phospholipid scramblase 1)
- LPCAT1 (lysophosphatidylcholine acyltransferase 1)
- PTDSS1 (phosphatidylserine synthase 1)
- PLA2G10 (phospholipase A2 group X)
- PLD1 (phospholipase D1)
- ATP11A (ATPase phospholipid transporting 11A)
- LPCAT3 (lysophosphatidylcholine acyltransferase 3)
- PITPNM2 (phosphatidylinositol transfer protein membrane associated 2)
- PEBP1 (phosphatidylethanolamine binding protein 1)
- PLD4 (phospholipase D family member 4)
- PLA2G4D (phospholipase A2 group IVD)
- ATP9A (ATPase phospholipid transporting 9A)
- PLA2G2E (phospholipase A2 group IIE)
- ARFGAP1 (ARF GTPase activating protein 1)
- PLA2G2D (phospholipase A2 group IID)
- PLD3 (phospholipase D family member 3)
- SGMS2 (sphingomyelin synthase 2)
- PCYT1A (phosphate cytidylyltransferase 1A, choline)
- PNPLA6 (patatin like domain 6, lysophospholipase)
- PLA2G4C (phospholipase A2 group IVC)
- PLA2G2C (phospholipase A2 group IIC)
- PLSCR3 (phospholipid scramblase 3)
- PLTP (phospholipid transfer protein)
- PLSCR4 (phospholipid scramblase 4)
- ATP8B3 (ATPase phospholipid transporting 8B3)
- SCGB1A1 (secretoglobin family 1A member 1)
- PLA2G5 (phospholipase A2 group V)
- MOGAT2 (monoacylglycerol O-acyltransferase 2)
- PLD2 (phospholipase D2)
- LRAT (lecithin retinol acyltransferase)
- PITPNM3 (PITPNM family member 3)
- PLA2G4F (phospholipase A2 group IVF)
- PLA2G15 (phospholipase A2 group XV)
- CHKA (choline kinase alpha)
- LPCAT2 (lysophosphatidylcholine acyltransferase 2)
- ATP10B (ATPase phospholipid transporting 10B (putative))
- ABCB4 (ATP binding cassette subfamily B member 4)
- PITPNA (phosphatidylinositol transfer protein alpha)
- PEBP4 (phosphatidylethanolamine binding protein 4)
- PLSCR2 (phospholipid scramblase 2)
- PLA2G6 (phospholipase A2 group VI)
- PLD6 (phospholipase D family member 6)

Gene list: PC(20:1(11Z)/18:3(9Z,12Z,15Z))
Link: http://www.hmdb.ca/metabolites/HMDB08305
